Organism: Caenorhabditis elegans
Source: Alliance of Genome Resources curated wild-type expression

Genes expressed here (1):
- dbl-1 (Protein dbl-1): (Nematoda Life Stage, in situ reporter) PMID:9847238

Structure: SPso2L
Socket of male copulatory spicule
Identifier: WBbt:0004956
Parent terms: is a SPsoL
